Organism: Gallus gallus
Source: Gene Ontology annotations
Aspect: biological process
Evidence codes: IBA biological aspect of ancestor; IEA electronic annotation

Genes annotated directly (3):
- GATC (glutamyl-tRNA amidotransferase subunit C): involved in, IBA; IEA
- GATB (glutamyl-tRNA amidotransferase subunit B): involved in, IBA; IEA
- QRSL1 (glutaminyl-tRNA amidotransferase subunit QRSL1): involved in, IBA; IEA

GO term: glutaminyl-tRNAGln biosynthesis via transamidation
A tRNA aminoacylation process in which glutaminyl-tRNAGln is formed by a tRNA-dependent two-step pathway. In the first step a non-discriminating glutamyl-tRNAGlx synthetase generates the misacylated L-glutamyl-tRNAGln species, and in the second step it is amidated to the correctly charged L-glutaminyl-tRNAGln by a glutamyl-tRNAGln amidotransferase.
Identifier: GO:0070681
Parent terms: is a tRNA aminoacylation
